Relations of Homo sapiens ARAP1 in MSigDB transcription factor motif sets, through Pathway Commons

ARAP1 has its expression controlled by ELF2; ETS1; ETS2; ETV4; ETV7; GABPA; GABPB2; GTF3A; IRF1; KAT2B; MAZ; SP1; SPI1; ZEB1.